biological_process (part 2 of 2)
Arabidopsis thaliana, Gene Ontology annotations

A biological process is the execution of a genetically-encoded biological module or program. It consists of all the steps required to achieve the specific biological objective of the module. A biological process is accomplished by a particular set of molecular functions carried out by specific gene products (or macromolecular complexes), often in a highly regulated manner and in a particular temporal sequence.

Identifier: GO:0008150
Synonyms: biological process; physiological process
Child terms with annotated genes: immune system process (324); cellular process (13925); viral process (21); reproductive process (1696); multicellular organismal process (2877); developmental process (3156); growth (479); locomotion (54); homeostatic process (527); pigmentation (7); biological process involved in interspecies interaction between organisms (1466); rhythmic process (124); response to stimulus (6559); localization (2743); biological process involved in intraspecies interaction between organisms (13); biological regulation (6405); detoxification (308)
Aspect: biological process
Further genes annotated only to more specific terms: 16704
Evidence codes: ND no data

Genes annotated directly: involved in, ND, continued:
AT1G62225, AT4G09035, AT3G22337, AT3G49796, AT2G31700, AT1G53870, AT1G58310, AT5G44220, AT4G01735, AT4G04614, AT3G46086, AT4G03570, AT3G04443, AT1G71810, AT3G12840, AT5G34881, AT1G64584, AT1G65150, AT1G47820, SDG11, AT1G21864, AT2G24810, AT1G64910, AT5G39140, AT3G24465,
AT3G15910, AT4G13960, AT3G55646, AT1G28000, AT2G10557, AT1G23500, AT4G10700, AT3G30235, AT3G03500, AT1G54790, AT1G26235, AT5G28410, AT5G51730, AT3G22670, AT1G09280, AT1G61095, CYP96A13, AT1G59312, AT5G09711, AT3G21371, AT1G49680, AT1G43765, AT2G01240, AT1G03545, AT1G10395,
AT4G02482, AT5G40980, AT5G22680, AT3G21960, MRD1, AT1G67325, AT5G15843, AT2G47720, RPN13, AT1G06420, AT2G39782, AT3G43432, AT5G27170, AT3G24580, AT4G10170, AT3G27906, AT4G20545, AT1G31243, UMAMIT47, AT1G36078, AT5G63230, AT2G01360, AT1G32420, AT5G38940, AT3G44261,
AT3G27473, AT1G56165, AT4G23080, AT1G15770, AT5G02340, AT3G05932, AT2G04220, AT1G01400, AT1G52191, AT4G20640, AT4G03811, AT2G33690, AT3G28925, AT4G16400, AT4G04775, AT3G50373, AT3G28980, BBX9, TBL43, AT5G30520, AT3G04184, AT3G04310, AT1G49110, scpl31, AT1G20875,
AT1G51770, AT2G11570, AT3G44716, AT4G05400, AT5G50970, AT5G02210, AT1G54957, AT1G62895, AT4G15715, AT3G60480, AT3G57785, RR24, LCR51, AT5G08060, AT3G29720, AT2G19550, AT3G42155, AT1G35500, AT5G28190, AT2G01045, AT5G55600, AT4G03038, AT5G27710, AT5G36800, AT3G28420,
AT4G34420, AT3G55252, AT1G18486, AT5G15320, AT3G43645, AT3G50010, AT1G30540, AT2G23040, AT5G53780, AT2G34270, AT3G50320, AT3G32420, AT3G17400, AT5G05360, AT5G33330, AT5G49590, AT2G04675, AT3G27480, AT4G09920, AT5G59865, AT1G74385, AT3G19035, AT4G10895, AT3G31402, TRFL6,
AT3G25719, AT3G57840, AT1G58643, AT1G33710, AT3G48131, AT2G40085, AT1G47350, At2g07692, AT4G11210, AT2G39500, AT3G01326, AT3G19470, AT3G59295, AT4G21515, AT2G29735, AT2G22241, AT3G26050, AT1G32250, AT3G30383, AT5G35320, AT1G77855, AT3G44140, AT4G22490, AT3G09430, AT5G50565,
AT1G31990, AT2G20463, AT1G27550, AtMg01010, AT2G27160, AT1G42190, AT1G39060, AT5G41640, AT1G77815, AT1G25277, AT1G43260, AT3G30220, AT4G07940, AT3G14670, AT4G14225, AT4G00890, AT3G44080, AT3G56500, AT4G38065, AT5G62210, AT2G17850, GUS1, AT1G30060, AT2G21237, AT2G10608,
AT5G54820, AT1G70360, AT3G56780, AT1G26090, AT4G23330, AT3G03510, AT5G60805, AT2G07658, AT3G22030, ATOEP16-2, AT1G69630, AT1G43630, AT5G22590, AT4G28397, AT5G26320, AT4G08691, AT3G01325, AT1G64290, AT5G53960, AT1G68907, AT4G16095, AT1G51240, AT1G23610, AT3G32047, AT2G37110,
AT5G37140, ER, AT1G43680, AT2G07702, AT4G19470, AT3G26147, AT3G63020, AT2G05360, AT1G55335, AT5G35604, AT2G03580, AT3G01961, AT5G60350, PERK7, AT2G32310, AT3G06220, AT2G30300, AT3G29800, AT1G36005, AT1G65342, AT3G44790, AT3G55566, AT1G12960, AT2G07775, AT1G32763,
AT2G33090, AT1G09460, AT3G09760, AT5G33439, AT1G11620, AT3G58430, AT5G50500, AT3G12545, AT4G36510, AT5G34830, AT5G19840, AT5G36661, AT5G66005, AT2G24670, AT5G50365, AT2G07719, AT5G53592, AT2G16340, AT2G30310, AT5G35698, AT5G62780, AT4G24950, AT3G28560, PP2-B8, AT1G31380,
AT5G01215, AT3G03828, ENODL6, AT2G07213, AT1G78840, AT3G53342, AT5G36722, ENODL12, AT5G35510, AT2G04870, AT2G46460, AT5G26300, AT5G18160, AT5G56800, AT4G00893, AT5G52080, AT1G34830, AT3G49270, AT1G60640, AT3G52605, AT2G02795, AT3G21405, AT3G60290, AT3G25850, AT5G64687,
AT2G33370, AT1G59960, AT2G13905, AT5G38396, AT2G31460, AT4G16015, AT5G14980, AT4G26483, AT2G20465, AT1G62350, AT5G20310, AT1G68960, AT2G16594, AT1G14518, AT3G03430, AT5G14150, AT2G07621, AT2G13760, AT1G24380, AT1G71015, AT1G16916, AT2G07795, AT2G25185, AT1G80865, AT2G21727,
AT5G13940, AGD11, AT3G59180, AT4G18860, AT4G11385, AT5G37475, AT4G36460, AT2G04480, AT2G43470, AT5G26617, LDL2, AT4G19900, AT4G23380, AT1G65352, AT5G24316, AT4G20620, AT5G25950, AT3G22870, AT1G09400, AT1G34812, AT4G09310, AT2G18420, AT2G28225, AT1G71528, AT1G50325,
AT1G32375, AT3G17380, AT2G14710, AT3G27470, AT3G56891, AT5G48200, AT5G56380, AT3G52220, AT3G57440, AT4G03830, AT1G77650, AT1G59865, AT3G24460, AT1G74820, AT5G55770, AT5G22145, AT1G78922, AT2G43740, AT5G23908, AT3G49155, AT5G14895, AT4G00889, AtMg01240, AT3G42940, CYP76C4,
AT2G24410, AT4G39925, AT5G52480, AT5G11940, AT3G21290, AT5G37860, AT1G36745, AT4G28070, AT1G03810, AT4G26800, AT3G26855, AT3G50123, AT2G05370, AT2G11623, AT2G07648, AT4G20700, AT4G03610, AT5G42825, AT3G62040, AT2G33190, TBL36, AT5G38090, AT1G03650, AT4G38260, AT5G60650,
AT1G19620, AT3G17261, AT4G36270, AT2G36920, AT5G15537, AT5G53635, TEL1, AT2G07565, AT4G31630, AT1G51915, AT5G44540, AT3G49300, AtMg01100, AT4G03620, AT2G19350, AT3G16432, AT3G43930, AT4G03170, AT3G17490, AT1G70960, MYB53, AT3G09310, AT4G10955, AT1G17744, AT5G12320,
AT4G38150, AT4G22660, AT2G11773, AT1G33020, AT3G01329, AT2G44390, AT1G58725, AT5G45950, AT1G63150, AT2G28105, AT5G25200, AT5G58830, AT5G53020, AT5G35660, AT4G31240, AT1G26255, AT5G25330, AT3G20980, AT2G02695, AT5G58575, AT2G40955, AT1G27008, AT1G51330, AT3G54366, AT1G26218,
AT2G29910, AT5G39645, AT1G19260, AT4G29550, AT1G64540, AT3G55230, AT1G63520, AT2G03823, AT5G03495, AT2G34315, AT2G07697, AT1G02965, AT2G31432, AT1G04895, AT1G25180, AT3G06320, AT2G11891, AT1G36675, AT5G49260, AT1G66540, AT4G32240, AT1G68700, PG1, AT3G10630, AT4G10510,
AT1G76955, AT1G63330, AT1G73560, AT2G12475, AT1G65270, AT5G19633, AT2G48075, AT2G04039, AT1G27090, AT4G01650, AT5G55565, AT2G35965, AT5G46395, AT2G07798, AT2G02880, AT2G29880, AT2G25312, AT3G16580, AT1G52603, AT1G30282, AT3G58370, AT2G03930, AT1G34400, AT3G44440, AT2G06090,
AT1G53887, AT4G03590, AT4G09850, XTH1, AT4G01990, AT1G53285, AT5G60380, AT2G07633, AT2G13640, AT5G48775, AT4G18680, CYP71B10, AT2G07634, AT5G38400, AT2G17043, AT2G46915, AT2G40745, AT5G22785, LCR65, AT4G09670, AT3G18700, AT5G18420, AT2G07626, AT3G32200, AT4G20530,
AT1G10590, AT3G09110, AT3G51325, AT3G26860, AT4G24420, FBD1, AT3G12850, AT5G14990, AT3G62695, AT2G38150, UCC3, AT2G29485, AT4G24975, AT1G80220, AT3G23420, AT3G30160, AT3G01415, AT1G72755, AT5G41970, AT1G34440, AT3G55190, AT4G10540, AT3G30247, AT3G17460, AT1G56418,
AT2G44630, AT4G37895, AT5G27247, AT1G71250, AT4G24973, AT2G41040, AT2G32315, AT2G42180, AT5G04238, AT1G48725, AT4G23370, AT3G17365, AT5G32590, AT1G24147, AT5G17130, CB5-A, AT3G01010, THX, AT3G62530, AT1G20880, AT5G48190, AT1G80320, AT1G14800, AT3G53050, AT4G16080,
AT3G51171, AT2G23100, AT2G04800, AT1G60410, AT1G48355, AT4G39810, AT1G30790, AT1G74460, AT1G45063, AT5G60022, AT2G06105, AT2G05915, AT1G31090, AT1G23645, PDIL5-3, AT4G03645, AT1G24909, AT3G32904, AT3G02650, AT3G47590, AT1G47700, AT2G33520, AT3G13403, LCR1, AT4G00342,
AT3G58880, orf107b, AT4G24860, 3xHMG-box2, AT1G23830, AT5G03440, AT2G37370, AT5G63390, AT1G53325, AT5G03360, AT3G22580, AT2G41400, AT1G26540, AT2G06960, AT4G25719, AT4G00580, AT2G34238, AT3G04540, AT1G58090, AT4G10820, AT2G29820, AT4G07965, AT1G60545, AT2G47480, AT4G00320,
AT3G56160, AT5G14160, AT5G37470, DD18, AT1G29435, AT4G00420, HSD2, AT4G22467, AT3G28635, AT4G29990, AT1G47657, MAC5C, AT1G10588, AT5G56325, AT1G30925, AT2G03310, AT5G11820, AT3G44485, AT4G33590, AT2G16586, AT1G49640, AT5G55870, AT5G22480, AT1G61415, AT3G21945,
AT3G18120, AT5G46025, AT2G32905, CYP86C3, AT5G14680, AtMg01330, AT5G36080, AT4G10870, AT1G08985, AT1G22520, AT1G63060, AT3G28410, AT2G01100, AT2G29830, LCR43, AT1G39070, AT5G48050, AT5G38960, AT1G05080, AT4G08395, AT1G43720, AT5G46130, AT1G67450, AT4G31355, AT1G21313,
AT3G43170, AT5G01140, AT1G29380, AT5G58820, AT3G20900, AT5G54480, AT1G33607, AT5G35230, AT1G52650, AT1G14480, AT5G28340, AT5G55132, AT3G02900, AT3G52170, AT2G43865, AT5G46877, AT1G09040, AT3G17620, AT5G15845, AT3G43291, AT2G03230, AT1G06320, AT5G26730, AT1G10790, AT2G04034,
AT5G50410, AT3G44570, AT1G34015, AT3G22565, AT5G25640, FLA20, AT3G53560, AT2G15360, AT5G02000, AT3G63093, AT1G68845, AT3G52510, DUF4, AT5G50650, AT1G55755, AT5G18475, AT5G06755, AT5G11220, AT2G20784, AT3G06019, AT2G15180, CYP71B8, AT5G50270, AT3G60560, AT2G07310,
AT5G34869, AT3G45638, AT5G55750, AT1G18735, AT2G15345, AT3G59230, AT1G23590, AT4G10230, AT2G35215, AT1G26390, AT3G01324, AT1G04090, AT3G24640, AT5G54620, AT5G49920, AT2G42310, AT5G01595, AT4G17370, AT5G28615, AT4G03443, AT4G01140, AT4G14390, AT5G58005, AT1G52490, AT3G43500,
AT3G17560, AT1G77932, AT3G32380, AT3G54363, AT1G78810, AT2G10975, AT2G21465, AT3G43490, AtMg01350, AT2G40165, AT1G02570, AT2G25305, AT2G04037, AT5G54320, AT5G41450, AT2G42065, AT3G60790, AT2G06675, AT3G30823, AT3G43583, AT1G67148, AT3G33187, AT5G22505, AT1G24090, AT4G22505,
AT3G07425, AT4G23930, AT2G21110, CRL2, AT4G10843, AT3G49055, AT2G09838, AT5G14602, AT3G21310, AT5G63240, AT2G07701, AT1G53815, AT3G47140, AT2G16360, AT3G28853, AT4G12510, AT4G16855, AT3G11720, AT2G19260, AT1G73940, AT2G31265, AT5G28885, AT5G55650, AT1G32630, AT3G13010,
AT1G08035, AT4G24320, At2g07695, AT2G26790, AT2G07215, AT1G68526, AT1G44940, AT1G22950, AT5G01225, AT3G04780, LCR82, AT5G52160, AT1G56105, AT5G44582, AT1G53282, AT1G34315, AT1G65370, At2g07683, AT3G22020, AT5G38950, AT1G43005, AT2G11271, AT1G35545, AT3G52535, AT1G62620,
AT1G31520, AT3G12540, scpl46, AT5G47360, AT2G37810, AT3G59450, AT2G42365, AT1G20800, AT1G47915, AT3G28020, AT5G36360, AT2G26860, AT3G32896, AT3G20360, AT5G12450, AT5G07890, AT1G36922, AT2G06095, AtMg00150, AT3G30820, AT5G10590, AT3G09060, At2g07691, AT3G08000, AT3G58400,
AT3G03590, AT3G46735, AT1G50570, AT5G27310, AT2G26515, AT3G06710, AT5G42060, AT2G11815, AT4G02140, AT1G15085, AT1G47730, AT4G03935, HDK, AT2G13555, AT3G50540, AT1G01170, AT2G47850, Iqd4, AT3G46300, AT5G32613, AT1G15270, AT5G66000, AT3G49305, AT3G19410, AT3G59170,
AT2G06845, AT2G23160, AT4G38225, AT3G18470, AT2G02490, AT5G39330, AT3G58950, AT5G52545, AT5G42430, AT1G49245, AT3G52830, AT2G15110, AT1G70120, AT5G11280, AT5G40750, AT5G41960, AT3G44230, AT2G29620, AT3G62615, AT1G05330, AT1G52120, AT1G23770, CYP72A10, AT2G04046, AT3G49540,
AT3G02960, AT5G40050, AT1G73040, AT2G11462, AT3G44555, AT3G19530, AT3G09140, AT4G23365, AT5G36228, AT3G32160, AT5G07572, AT2G14395, AT3G08920, AT5G03580, AT1G74530, AT5G54035, AT5G36190, AT2G25920, AtMg01000, AT4G16220, AT5G18710, AT5G43550, AT3G48205, AT2G22320, AT3G52690,
AT3G01319, AT1G77910, AT1G28695, AT4G10603, AT2G46190, AT3G59590, AT3G45910, AT5G39230, AT5G06040, CYP705A27, AT5G17270, AT5G60990, AT4G26240, AT4G12917, AT3G01710, AT1G02320, ABCE3, AT5G38920, AT5G65609, AT3G47480, AT5G45120, AT1G28685, AT1G04105, AT3G21000, AT2G47250,
AT3G25011, AT3G47660, AT4G14840, AT5G22555, CYP76C5, AT1G55050, AT3G52700, AT3G43950, AT5G63905, AT2G14692, AT1G47680, AT3G46150, AT1G13605, AT3G48230, AT5G48980, AT4G09840, AT3G05250, AT1G26798, AT3G58260, sks14, AT1G55030, AT4G05632, AT3G18905, AT1G51300, AtMg01400,
AT3G22730, AT1G72640, AT1G29418, AT2G25905, AT1G75670, AT1G45215, AT5G36805, AT5G43030, AT2G43280, AT3G25090, AT3G50810, AT5G39540, AT1G68723, AT4G11845, ENODL22, AT2G07170, AT5G18740, AT4G08510, AT2G27480, SBT4.13, AT2G14095, AT2G07669, AT3G19740, AT3G06085, AT5G27300,
AT4G21902, AT2G05632, AT2G43261, AT4G09200, AT2G07714, AT4G08867, AT1G67455, AT1G67600, AT2G19380, AT5G07610, AT2G17442, AT5G48350, AT2G14390, AT1G47800, CYP71A26, AT4G01593, AT2G04930, AT2G41950, AT1G64255, AT3G03410, CIP4.1, AT5G25550, AT4G22400, AT3G28958, AT2G32910,
At2g07722, AT4G20800, LCR9, AT1G71828, AT3G06545, AT2G30430, AT1G29775, AT2G25409, AT2G18810, AT1G03395, AT5G01732, AT2G03936, LCR20, AT3G48475, AT1G12775, MAPR2, AT3G19663, AT3G04855, AT1G33945, ATA20, AT2G13550, AT1G80960, AT1G50690, AT5G41320, AT3G56670,
AT3G13276, AT4G13992, AT1G20065, AT2G24250, CYP79C1, AT5G44770, AT5G66840, AT4G15060, AT5G13470, AT2G31620, AT3G30370, AT5G53410, AT5G35480, AT3G05460, AT5G28380, AT2G41312, AT5G26673, CYP71B31, NSH5, GLYI8, AT5G05480, AT3G28810, AT1G51010, AT4G24413, AT4G39060,
AT5G50630, AT3G21590, AT4G05091, AT1G55220, AT1G76290, AT5G05910, AT5G18730, AT1G59453, AT2G35555, AT5G06020, AT3G58440, VHP2;2, AT1G76465, AT1G04625, AT2G23118, AT4G12840, AT3G19370, AT1G69325, SDR2, AT5G39460, AT1G26710, CYP81D6, AT5G60070, AKR4C10, AT2G26865,
AT2G20362, AT1G48060, AT5G66558, AT2G47320, AT1G45163, AT3G16555, AT3G49320, AT5G53610, AT1G62914, AT5G55880, AT5G18748, scpl30, AT2G05350, AT1G59406, AT4G09090, AT5G62860, AT5G67120, AT1G56415, AT1G53370, AT5G17110, AT1G20120, AT4G01435, GLIP6, AT3G05345, AT4G02000,
AT2G20619, AT4G04990, AT1G13480, AT1G29780, AtMg00880, AT5G51420, AT3G57157, AT4G16024, AT2G02835, AT4G10507, AT1G26510, AT5G35688, AT3G43840, AT5G27260, AT3G47130, AT1G71865, AT3G52680, AT2G02700, AT2G23970, AT5G20120, AT1G63522, LCR41, AT5G54095, AT5G54990, AT5G38670,
LCR17, AT2G27790, CYP705A3, AT5G42170, AT5G35737, AT5G65005, AT2G07737, AT2G07678, EMB3108, AT4G03340, AT1G75125, AT2G04621, AT5G05990, AT1G13380, AT5G36350, AT1G80980, AT1G12170, AT1G18871, AT2G46375, AT1G73065, AT1G30972, AT3G10990, AT1G57580, AT5G01440, AT1G58936,
AT3G42140, AT3G25716, AT5G01150, AT5G62573, AT1G55070, AT5G05420, AT1G12190, AT2G16040, AT5G28462, AT5G37240, AT5G51195, AT1G34840, AT5G18880, AT5G35740, AT5G19221, AtMg00130, At2g07702, AT3G21980, AT3G51020, AT1G02070, AT5G18770, AT3G42148, AT1G28070, AT3G22720, AT4G22430,
AT4G38213, AT1G79390, AT3G15750, AT5G35926, AT3G44405, AT5G31412, AT2G07662, GH9B10, AT2G44925, AT1G54300, AT5G47350, AT5G03660, AT3G52330, AT5G54550, AT1G33530, AT2G29260, AT5G45115, AT3G12860, AT3G22010, AT1G18773, AT4G31980, AT4G08190, AT4G13450, AT5G61100, ARP4A,
AT2G37480, AT1G51745, AT3G27999, AT5G50115, AT3G48220, AT4G09467, AT2G32179, AT5G36440, AT3G28922, iqd33, AT1G55945, AT1G42710, AT5G51620, AT2G28030, AT3G05727, AT1G24475, AT1G43310, AT2G38840, AT3G01322, AT2G16050, AT5G11620, AT5G29560, AT1G33475, AT2G25500, AT3G54240,
AT5G01120, AT1G47765, AT3G13420, AT3G30845, LCR46, LCR56, AT2G18920, AT1G24650, AT5G04210, AT3G60440, AT2G03610, AT3G54980, AT5G27800, AT2G07667, AT3G14030, AT5G45910, AT3G29570, AT3G18500, AT2G35637, AT3G27425, AT3G03320, AtMg01020, AT5G42770, AR401, AT5G07570,
AT4G29980, AT3G23970, AT5G64816, LCR62, AT1G36950, AT5G44063, AT1G50510, AT3G63255, AT1G59723, CYP705A6, AT4G15975, AT3G28785, AT2G30985, AT2G13500, AT4G08530, AT1G20240, EMB3111, AT3G42560, AT5G39715, AT3G10130, AT1G54070, AT2G33300, AT5G26955, AT4G18080, AT1G50580,
AT5G36230, AT5G62060, AT1G02160, AT4G03113, CYP86C4, AT2G02498, AT2G06904, AT5G54000, AT5G34870, AT2G39795, AT5G27065, AT5G19580, AT5G34885, AT4G01170, AT3G43580, AT5G19950, AT2G07687, AT5G47600, AT2G26270, AT4G01897, PP2-A4, AT3G44695, GTC2, AT1G51210, AT2G47830,
AT4G05340, AT2G18680, AT3G13230, AT2G31590, AT2G28040, LCR5, AT1G51440, AT4G33600, AT5G07175, AT3G60975, AT3G22050, AT3G55935, AtMg00710, AT1G20600, AT5G36810, AT2G10550, UCC1, AT2G17920, AT2G36030, AT5G45320, AT2G10260, AT2G22955, AT1G27060, AT3G24508, AT2G13950,
AT2G32880, AT2G07629, AT1G13050, AT3G58360, AT1G09260, AT2G33705, AT2G45243, AT1G52440, AT1G31510, AT2G07741, AT2G15185, AT1G28630, AT5G49410, At2g07736, AT1G44941, AT5G35913, AT1G04900, AT3G01328, AT1G78550, AT3G58540, AT2G01780, AT5G46530, AT1G63070, AT5G26146, AT5G35950,
AT4G12520, AT3G07250, AT5G37920, AT2G29810, AT2G23148, AT3G57787, AT3G42130, AT2G05410, AT3G25720, AT3G19330, AT1G36756, AT3G60040, AT1G49150, AT5G22670, AT3G04330, AT1G21530, AT5G46871, AT1G19930, AT4G22060, AT3G58480, AT4G09462, AT3G49460, AT5G03480, AT2G35580, AT3G46800,
AT4G17085, AT1G07680, AT4G33865, AT1G54700, AT5G61300, AT2G33175, AT3G46310, AT3G24332, AT5G54410, AT4G23390, AT4G28068, AT3G43280, AT5G46300, AT3G50180, scpl38, AT1G78640, AT2G07643, AT1G68380, AT3G01323, AT3G32130, AT3G49601, AT4G11770, AT4G32630, AT3G07568, AT3G57160,
AT5G45850, AT2G10450, AT5G47970, AT1G23680, AT2G02520, YSL8, AT4G08593, AT3G03240, AT5G63100, AT3G29580, AT1G34817, AT5G36410, AT2G03460, AT2G09840, AT4G19400, AT2G19000, AT5G50910, DRP4A, DEG4, AT2G02026, AT1G16905, AT3G43400, AT4G22440, AT1G19397, UGT85A4,
AT3G17670, AT1G47786, AT3G27495, AT1G64561, AT2G16016, AT4G00295, AT2G24470, GH9B12, AT1G27870, TPR15, LCR81, AT2G13630, AT3G18957, AT5G52605, AT1G68160, AT4G06490, AT4G08406, AT3G17155, AT1G72580, AT2G06541, AT1G20680, AT2G14500, UMAMIT15, AT2G26970, AT4G02541,
AT5G54030, AT5G29070, AT5G53720, AT2G34670, AT3G32150, AT1G48953, AT2G35250, AT5G23212, AT2G14288, scpl39, AT1G52680, AT4G34881, AT1G50720, AT2G18070, AT5G28180, AT5G23410, AT1G01305, AT5G38392, AT1G61575, AT1G47410, AT3G18330, AT3G55310, AT5G59110, AT3G43980, AT4G09940,
AtMg01180, AT3G53070, AT2G38590, AT2G09795, AT1G69828, AT3G05685, AT3G43833, AT1G26890, AT4G16008, AT2G17160, AT1G16680, AT2G12461, AT5G56440, AT1G23670, AT1G44085, AT1G53935, AT5G37620, AT5G38680, AT5G18790, AT1G29840, AT1G45243, AT3G25080, AT3G42628, NET2B, AT1G75420,
AT4G02040, AT4G39290, AT5G38391, AT3G59245, AT3G20030, AT2G43550, AT5G42957, AT2G05645, AT5G45030, AT1G49715, AT1G61240, AT5G54420, AT3G13830, AT2G20595, AT1G16000, AT1G29000, AT3G25950, AT5G50620, LCR44, AT5G58280, AT2G19700, AT1G62590, AT1G42080, AT3G01880, AT4G03160,
AT4G24930, AT3G05730, AT5G04347, AT1G32660, AT2G07120, AT2G18320, AT2G23987, TPR13, AT5G66340, AT1G47470, AT4G20080, AT4G18090, AT2G19360, AT2G03420, AT2G12880, AT2G06562, AT3G09120, AT3G19565, AT3G44435, AT2G10931, AT2G07776, AT1G72170, AT1G06250, AT4G01915, AT5G45469,
AT2G29300, AT4G26350, AT2G15318, AT4G27610, AT1G28150, AT1G52460, AT3G44760, AT5G41890, AT1G75870, AT1G32225, AT4G14104, AT4G18692, AT1G77138, AT1G48190, AT5G17522, AT4G20947, APPB1, AT1G40390, AT5G61920, AT3G21170, AT1G36325, AT2G20605, AT1G58590, AT1G53450, AT1G35320,
LCR83, AT2G14265, AT4G00280, AT1G26976, AT3G42075, AT1G51000, AT2G19300, AT5G45573, AT5G41510, AT1G32975, AT3G15578, AT2G12280, Fes1C, AT1G24575, LCR84, AT1G13040, AT1G03325, AT1G11175, AT2G14755, AT4G00163, AT3G16710, AT5G09443, AT2G03430, NVL, LAC13,
AT5G52620, AT2G37200, AT5G35810, AT4G11700, LCR30, AT1G60060, AT1G66220, AT1G55775, LCR12, AT1G11470, AT1G19990, AT2G16018, AT4G39300, AT4G37483, AT4G30450, AT5G15620, AT2G33685, AT5G29050, AT1G18390, AT1G07300, AT3G42310, AT5G55110, AT5G55507, AT3G50550, AT2G16592,
AT2G42485, AT5G27980, AT4G06688, AT1G49920, AT1G09195, AT5G46825, AT3G29763, AT5G63820, TRM23, At2g07719, AT2G39170, AT2G41417, AT1G30020, AT4G11450, AT4G11870, AT5G54970, AT5G25320, SESA4, AT3G58420, AT4G27580, AT4G26730, AT1G01730, AT1G15590, AT3G29765, AACT1,
AT1G21475, AT3G60950, AT3G11890, CYP71A28, AT5G59895, AT3G17675, AT3G43540, AT3G58415, AT2G07646, AT1G24060, AT1G31835, AT1G43605, AT4G05430, AT2G10440, AT5G47940, AT1G21722, AT5G11830, AT2G14000, AT1G63230, SESA2, AT2G09970, AT4G01671, AT3G11825, AT4G27790, AT5G28220,
AT1G28700, AT5G63480, AT4G17000, AT4G01245, AT4G00975, AT1G07450, AT5G37650, AT2G14810, AT5G62750, AT1G55650, AT1G70470, AT1G26720, AT5G45740, AT2G47120, AT1G61165, AT5G61630, AT1G51370, AT1G03495, AT3G56210, AT1G73930, AT4G11580, AT3G59455, AT3G58270, AT3G04160, AT2G07656,
AT3G60270, AT4G02310, AT2G29780, AT2G45780, AT5G01445, AT3G52742, AT4G08028, AT5G48420, AT5G50530, AT1G65735, AT5G04267, AT3G43470, AT4G09466, AT2G05105, AT1G10810, AT3G59765, AT5G63063, AT3G54925, AT1G49290, AT1G21738, AT5G36225, AT5G44980, AT2G46192, AT5G41530, AT5G41490,
AT1G66060, AT3G52900, AT3G16895, AT1G57780, AT5G29210, VAMP728, EIF4B1, AT4G34332, AT5G28660, AT4G11543, AT4G14548, AT2G34230, AT1G27610, AT1G74220, AT3G29450, AT1G32570, AT4G31248, AT4G13100, AT5G44860, AT5G17590, AT1G55440, AT2G25215, AT3G16970, AT1G73230, AT1G23650,
AT1G63280, AT4G14675, AT1G58684, AT1G26680, AT1G61160, AT2G24255, AT2G41445, AT5G60260, AT1G35242, AT1G35880, AT5G36680, AT1G21395, AT5G17470, AT5G52115, AT3G24020, AT3G22970, AT3G51500, AT4G12930, AT3G62730, AT3G48343, AT3G21930, AT5G35540, AT3G45920, AT5G25000, LCR54,
AT5G08460, AT3G52980, AT4G10530, AT1G68280, AT3G28335, AT1G13448, HSD3, AT5G36420, AT1G34500, AT1G58248, AT1G05730, KCR2, AT4G25370, AT1G69330, PP2-A9, AT4G14145, OPT9, AT1G47317, AT1G25175, AT2G39851, AT4G00467, AT5G04680, MUB5, AT4G27590, AT5G42635,
AT3G26237, AT3G43290, AT2G22345, AT4G00953, AT3G10810, TBL21, AT2G07800, AT2G39975, AT1G49360, GLOX1, AT2G10025, ENODL11, AT2G10455, AT2G06565, AT4G09464, AT5G29613, AT1G61688, AT3G18260, AT1G27555, AT1G13755, AT5G25470, QUL1, AT2G24460, AT3G47920, AT1G19715,
AT1G45221, KT5, AT1G46840, AT2G15555, AT3G62920, MBD4, AT1G44920, AT3G49668, AT2G14700, AT3G18900, UMAMIT23, AT3G58900, AT2G02515, AT1G71290, AtMg01260, LCR36, AT4G16530, AT5G14140, CYP89A3, AT4G20100, AT1G80700, AT1G56225, AT1G74035, AT1G19086, AT3G32960,
AT5G18735, AT2G44198, AT5G03435, AT3G50050, AT2G29679, AT3G32930, AT1G29700, AT4G05080, AT3G44635, AT1G24270, AT5G59662, AT5G35830, AT3G28750, AT5G17530, AT3G23955, AT1G32260, AT5G60215, AT1G49170, AT5G48060, AT3G48344, AT2G47360, AT1G48195, AT3G43570, AT4G24200, AT1G12411,
AT2G21187, AT2G37195, AT3G50250, AT3G54065, AT4G30770, AT1G55675, AT3G13229, AT5G17090, AT4G39680, AT5G46810, AT3G03776, AT2G01175, AT4G36925, AT4G08740, AT5G30360, AT2G07642, AT1G18850, AT2G10560, AT3G58340, AT4G19485, AT1G55170, AT5G44850, AT2G07732, AT3G10790, AT3G25012,
AT1G69825, AT2G11005, AT5G22520, AT5G08670, AT5G37150, AT1G05770, scpl44, AT3G19613, AT4G13490, AT3G44235, AtMg00690, AT2G31550, AT2G04410, AT4G02160, AT3G29796, AT5G44562, AT3G02677, AT4G12530, AT4G20095, AT1G23970, UMAMIT4, AT3G25430, AT3G20700, AT2G40390, AT3G46360,
AT1G10250, AT5G07380, AT1G49330, AT4G08874, AT2G34970, AT4G04077, AT2G30925, AT1G73350, GLIP7, AT3G43870, AT5G56390, AT1G58050, AT1G54773, AT1G64185, RUG1, AT4G20600, SKS1, GASA2, AT5G64480, LCR63, AT1G63055, AT3G13277, AT5G25860, AT5G56570, AT5G36770,
AT5G53600, AT2G19630, AT3G19790, AT5G35525, AT4G18372, MLO13, AT5G19030, AT3G09800, AT2G37125, AT2G16676, AT5G04790, AT1G03982, AT5G23903, AT1G33870, AT5G56452, AT3G26235, AT4G17540, AT4G33280, AT1G73810, AT5G19315, AT5G33406, AT1G31400, AT1G57613, AT2G20710, AT4G09170,
AT1G57690, AT4G26145, AT5G15670, AT5G38290, AT5G25960, AT1G59630, AT1G18197, AT3G01960, AT4G35905, AT2G02497, AT5G43695, AT3G51642, AT1G66320, AT1G19460, AT5G22280, AT4G19930, AT3G05450, AT3G21165, AT5G64160, AT1G06540, AT2G16520, AtMg00890, AT4G08270, AT1G45207, AT5G55440,
AT3G13020, AT3G53075, AT2G02290, AT5G26060, AT4G39753, AT1G65349, AT3G55690, AT1G60720, AT5G38760, AT4G28170, AT5G35067, AT5G16280, AT3G44430, CYP96A3, AT1G32600, AT5G40680, AT3G22080, AT4G36000, AT4G13885, AT1G72545, AT3G09510, AT3G22710, AT1G54640, AT1G31000, AT1G20360,
AT3G59695, AT2G48121, AT3G55350, AT5G27440, AT4G13690, AT3G14981, AT4G08730, AT4G10740, AT5G13410, AT4G20560, AT1G68905, AT2G41440, AT4G25210, AT5G06865, AT5G39560, AT4G14245, AT5G23035, AT1G73110, AT1G49700, AT5G41401, AT1G05990, AT5G07490, AT5G55270, AT3G62960, AT3G27320,
AT1G65346, AT1G76460, AT1G21925, AtMg00140, AT5G09270, AT4G13060, AT5G11660, AT1G50980, AT5G64395, AT1G20290, AT5G15010, AT5G50550, AT5G47290, AT5G37220, AT4G00530, AT3G45200, AT2G18830, AT1G56320, AT1G49790, AT4G03165, AT1G73490, AT4G21895, AT2G18100, AT4G05095, AT2G07713,
AT3G25855, AT4G16560, AT1G05005, AT2G21595, AT3G04854, AT1G31485, AT5G26090, AT3G04180, AT5G49640, AT5G17360, AT5G34581, AT4G36660, AT3G10455, AT5G60265, AT3G11350, AT2G44000, AT5G35610, AT1G07175, AT1G06750, OFP9, NAC077, AT5G32460, AT2G05270, AT5G42235, AT1G43825,
AT3G43415, AT5G53790, AT2G21680, AT3G10510, AT4G05040, AT2G27520, AT3G24250, AT5G52770, AT5G28390, AT3G26922, AT2G30630, AT1G08120, AT2G42860, AT3G54060, AT5G55010, AT3G31560, AT2G15710, AT1G65220, AGD2, AT3G22040, AT1G13760, AT2G15327, AT2G20380, AT5G53895, AT2G18520,
AT3G21900, AT1G34827, AT5G05598, AT1G52695, AT4G11540, AT5G67090, ATCSLA15, AT4G12617, AT3G25460, AT1G76830, LCR33, AT3G05746, AT1G57565, AT5G17750, AT2G28010, AT3G53065, AT1G70380, AT3G29639, AT5G40970, AT3G22940, AT5G51360, AT1G58766, AT2G15610, AT5G05285, AT1G03340,
AT1G11112, AT5G35050, AT5G66010, AT5G27493, AT5G01017, AT3G28510, AT3G26930, AT3G55672, DUF 10, AT2G25830, AT3G24060, AT4G04223, AT1G27490, AT2G20870, ENODL3, AT3G02645, AT4G29090, AT2G06908, AT3G42390, AT5G40620, AT3G60990, AT3G60972, AT1G35365, AT3G27410, AT1G51970,
AT4G01516, AT1G77160, AT4G22280, AT3G19552, AT2G06667, AT4G16540, LCR7, AT1G69587, AT1G63200, AT3G01230, AT5G49200, AT1G23640, AT5G64401, sks10, AT4G03580, AT2G45610, AT3G17190, AT2G28430, AT5G22870, AT4G05620, LCR34, AT1G56420, AT5G61110, AT4G13261, AT1G62250,
LCR2, AT5G52690, AT5G61120, AT4G13955, AT4G11930, AT1G53705, AT3G58550, AT3G22700, AT3G30840, AT2G07693, AT1G34403, AT5G46820, AT1G04480, AT1G69710, AT1G07476, AT2G45930, DUF2, AT5G50510, AT3G58290, AT5G22120, AT1G12180, MRU1, AT1G34480, AT1G16825, AT2G29920,
CYP71B9, AT3G26880, AT1G60400, AT4G08097, AT1G26799, AT3G49970, AT1G23915, DRP4C, AT5G49040, AT2G29770, AT1G31335, AT5G56410, AT4G37432, AT5G19210, AT1G33415, AT4G04605, AT5G22190, AT1G65541, AT5G36739, AT1G51172, ENODL5, AT4G30740, AT5G37715, AT3G16750, AT5G28823,
AT1G49310, AT3G60410, AT5G19473, AT5G54210, AT3G49020, AT4G35519, AT2G13985, AT2G19146, AT2G34110, AT1G01810, AT1G24405, AT3G19890, AT4G16810, RBL5, AT5G54350, AT1G68935, AT3G23650, AT2G39415, AT3G28310, AT3G07522, AT5G46660, AT5G01350, AT1G52110, AT2G45840, AT3G10974,
AT1G24485, AT4G39570, AT5G22610, AT1G02705, AT4G01930, AT2G03570, AT1G32575, AtMg01110, AT3G57587, AT3G28820, AT4G25510, AT1G63600, AT4G26460, AT1G23180, AT2G32275, AT5G56920, AT5G56050, AT2G45685, AT4G10860, AT5G59190, AT5G35170, AT4G21213, AT4G18501, At2g07697, AT2G01790,
AtMg00680, AT4G18580, AT1G47780, AT1G20740, UGT85A7, AT3G32180, AtMg00120, AT5G50520, AT2G10965, AT4G28775, PC1, AT5G54010, AT3G53294, TBL4, AT5G62998, AT2G31290, AT2G13126, AT5G56369, AT2G07676, AT5G59100, AT3G24690, AT4G00925, AT2G07683, AT1G47660, AT4G17860,
AT3G55900, SBT3.12, AT2G42455, AT3G23685, AT5G50110, AT1G45100, AT5G13620, AT3G30525, AT3G30165, AT1G34575, AT3G02673, AT3G25577, AT4G17470, AT2G07706, AT3G27230, AT5G38930, AT4G01995, AT1G78470, AT4G24600, AT4G31715, AT3G45820, AT4G29420, AT3G49440, AT3G09080, AT4G01380,
AT2G39160, AT1G51405, AT1G44191, AT4G22485, AT2G06425, AT3G21130, PMP22, AT4G09780, AT1G63535, AT3G03230, DEG16, AT3G07510, AT4G16240, AT2G16245, AT1G15850, AT3G23123, AT3G45525, VMA10, AT3G24600, AT5G50140, AT1G26797, AT4G29400, AT4G17098, AT1G54530, AT4G14226,
AT2G43375, AT5G17950, AT1G49390, AT3G22333, AT1G29600, AT3G19430, ENODL7, AT4G24530, AT4G38005, AT5G13350, AT2G16595, AT3G13674, AT1G34317, AT1G78635, AT1G18170, AT4G00670, AT1G11765, LCR23, AT5G22170, AT1G47813, AT1G78780, AT4G09260, AT5G52670, AT2G39790, AT3G14480,
AT2G40205, AT2G17723, AT2G21655, AT4G09784, TTN10, AT3G16020, AT4G20430, AT1G52550, AT4G34330, AT5G41110, AT4G09775, AT4G03156, AT3G57500, AT2G07774, AT3G22053, AT5G10700, AT4G30040, AT1G61562, AT3G46260, AT3G18510, AT2G37730, AT4G09870, AtMg00920, AT4G28870, AT1G35420,
AT3G58410, AT4G22870, AT1G66855, AT1G27670, AT4G20570, AT1G63615, AT2G04830, AT3G01185, AT5G27460, AT4G10110, AT2G10602, AT2G42730, AT4G30975, RBK2, AT5G43000, AT1G50080, AT4G20680, AT5G07650, AT1G50220, AT3G42870, AtMg01210, AT2G33051, AT1G49420, HVA22F, AT3G25727,
MCT2, AT3G25130, AT3G50290, AT2G19290, AT4G31685, AT5G38580, AT2G19420, AT2G02660, AT4G20150, AT2G31725, AT5G27238, AT5G28810, AT2G40910, scpl47, AT3G17570, AT1G67020, FOA1, AT2G35140, TRM24, AT1G55475, AT4G02465, AT5G42760, AT3G22620, AT5G46115, AT1G43415,
AT3G44766, AT3G24542, AT2G28580, AT3G14185, AT2G03180, AT1G80200, AT4G13968, AT2G16620, AT4G22630, AT1G62690, AT4G15056, AT2G40110, CYP76C7, AT4G16460, AT4G02005, AT1G47695, AT3G46658, AT1G27435, AT5G65250, AT3G46850, AT4G03505, AT5G07165, AT4G20610, EXL4, AT2G24780,
AT2G05752, AT2G21725, AT4G11750, AT5G58000, AT4G15710, AT1G32720, AT5G16486, AT5G54560, AT2G38255, AT1G74055, AT1G47300, CYP709B1, AT4G09649, AT4G38080, AT2G20070, AT2G16020, AT2G43450, AT4G14810, AT2G38710, AT4G25930, AT2G02525, AT5G12043, AT4G15990, AT2G11270, AT3G11380,
AT5G42504, AT2G39518, AT4G33130, AT4G14165, AT2G13125, OSH1, AT5G13825, AT1G54890, AT3G17500, AT1G26530, AT1G09245, AT1G62915, AT3G55513, AT1G35410, AT5G15030, AT2G47885, AT4G22180, AT5G42905, FLA5, AT5G67550, AT4G14368, CYP79C2, AT3G18340, AT1G53655, AT5G39470,
AT1G36095, AT2G30090, AT5G40960, AT4G29548, AT3G62330, CYP705A24, AT3G15111, AT1G02540, AT2G05910, AT5G19800, IQD27, AT2G27320, AT1G25083, AIG2L, PP2-B2, AT1G62320, AT5G05900, AT2G11910, At2g07708, AT3G09925, AT1G43010, AT5G41660, EMB506, AT2G32870, AT5G01130,
petL, AT2G19960, AT2G11851, AT3G29633, AT2G11015, AT3G11591, AT5G62970, AT2G43945, AT3G45110, AT3G46617, AT2G34317, AT1G26750, AT1G78265, AT4G03728, AT1G65810, AT1G63470, AT4G09440, AT5G14285, AT2G02030, UGT73C2, AT2G39855, AT4G24610, AT4G20953, AT5G05365, AT5G05435,
AT3G02975, AT4G21630, AT1G07850, AT2G22050, APRL7, AT1G11970, AT1G29480, LCR60, AT2G43440, AT2G16505, AT2G34320, AT3G29680, AT2G13450, AT5G40000, AT2G07777, AT3G61370, AT2G04031, AT2G02635, AT1G80880, AT1G15620, AT3G59460, GH9B14, CYP76C6, AT2G13422, AT2G33815,
AT2G27390, AT2G07728, AT3G29560, AT2G17830, AT1G43760, AT1G10190, AT3G25270, AT2G35945, AtMg00670, AT3G58200, AT4G07868, AT2G01740, AT3G27500, AT2G38365, AT5G39370, AT4G11020, AT1G03100, AT3G54570, AT5G37320, AT2G24690, AT5G36900, AT1G18335, AT4G03630, AT3G10439, AT3G44115,
AT4G14358, AT4G24644, AT1G54650, AT2G01310, AT2G11200, AT3G51760, AT3G28120, AT5G34882, AT1G54720, EXL7, AT1G30845, AT2G45403, AT1G27570, AT1G75717, AT2G26720, AT5G66370, AT1G26515, AT1G19060, AT5G41109, MAPR4, AT1G50780, AT1G34350, AT1G42525, AT4G31680, AT3G49770,
AT3G15160, AT4G38120, AT1G36100, AT2G21188, AT5G26050, AT3G57072, AT2G07652, AT1G63960, AT5G37290, AT5G56400, AT3G48490, AT3G50170, AT5G62830, AT5G54330, AT2G10920, AT1G73160, AT4G22510, AT4G04680, AT1G77540, AT2G25670, AT1G48405, AT1G80990, AT5G53700, AT1G56612, AT1G75730,
AT5G42567, AT5G26070, AGP23, AT5G05653, AT1G61710, AT5G02700, AT4G24175, AT5G51960, AT3G42990, AT5G19270, AT4G35375, AT2G19893, AT5G51650, AT2G36695, AT1G64795, AT1G23600, AT5G20080, AT1G29200, AT2G10556, AT3G53611, AT4G31660, AT3G21620, AT3G21490, AT3G49030, AT3G11405,
AtMg01200, AT5G07970, AT3G60810, CYP705A18, AT3G28243, AT2G38695, AT1G02952, AT5G33390, AT1G29770, AT4G07445, AT1G54775, AT5G63150, AT1G63205, AT1G78740, AT5G46380, AT1G56530, AT3G48346, AT1G45403, AT1G76270, AT5G62627, AT1G33820, AT3G13677, AT2G26390, AT1G24159, AT4G35170,
AT3G42786, AT4G26795, AT2G07787, AT5G02660, AT2G42465, AT2G07290, AT1G80165, AT5G27230, AT5G17150, AT1G07128, CYP89A7, AT1G34070, AT4G02660, AT5G06265, AT5G48610, AT5G01895, AT1G77020, AT3G53490, AT2G39540, AT3G09130, AT1G05035, AT1G19565, AT5G48280, RABG1, AT3G15550,
AT3G19610, AT5G03710, AT5G36662, AT3G23680, AT4G00160, AT2G15128, AT4G23960, AT4G02190, AT1G20735, AT5G25570, AT3G20555, AT1G23985, AT3G11120, AT3G58230, AT5G03600, AT3G58250
